# C3orf70

Organism: Homo sapiens
Source: miEAA, miRTarBase mature

microRNAs (16):
hsa-miR-1262, hsa-miR-4252, hsa-miR-4701-3p, hsa-miR-4738-3p, hsa-miR-4793-3p, hsa-miR-508-5p, hsa-miR-510-3p, hsa-miR-6512-3p, hsa-miR-661, hsa-miR-6720-5p, hsa-miR-6736-5p, hsa-miR-6742-3p, hsa-miR-6776-5p, hsa-miR-6849-3p, hsa-miR-766-3p, hsa-miR-7703
